Organism: Homo sapiens
Source: Harmonizome dataset GO Biological Process Annotations 2023
Set type: biological process
Association: gene-biological process associations from curated gene annotations
Measurement: association by literature curation

Genes (13):
APOO, APOOL, CHCHD3, CHCHD6, DNAJC11, IMMT, LETM1, MICOS10, MICOS13, SAMM50, SLC25A46, TAFAZZIN, UQCC3

Gene set: cristae formation
The assembly of cristae, the inwards folds of the inner mitochondrial membrane. (Gene Ontology, GO_0042407)
Link: http://amigo.geneontology.org/amigo/term/GO_0042407
